Organism: Homo sapiens
Source: MSigDB 2026.2.Hs, GO biological process

Members (21):
- ANG (angiogenin)
- DDX3X (DEAD-box helicase 3 X-linked)
- DNAJC3 (DnaJ heat shock protein family (Hsp40) member C3)
- EIF2AK3 (eukaryotic translation initiation factor 2 alpha kinase 3)
- EIF2AK4 (eukaryotic translation initiation factor 2 alpha kinase 4)
- EIF2S1 (eukaryotic translation initiation factor 2 subunit alpha)
- EIF4G1 (eukaryotic translation initiation factor 4 gamma 1)
- IMPACT (impact RWD domain protein)
- KRT13 (keratin 13)
- MAP3K20 (mitogen-activated protein kinase kinase kinase 20)
- NCK1 (NCK adaptor protein 1)
- NCK2 (NCK adaptor protein 2)
- PML (PML nuclear body scaffold)
- PPP1CA (protein phosphatase 1 catalytic subunit alpha)
- PPP1R15A (protein phosphatase 1 regulatory subunit 15A)
- PRKCH (protein kinase C eta)
- RBM4 (RNA binding motif protein 4)
- RPS6KA1 (ribosomal protein S6 kinase A1)
- RPS6KA3 (ribosomal protein S6 kinase A3)
- SESN2 (sestrin 2)
- SURMIR (SLC35A4 uORF mitochondrial inner membrane regulator)

Gene list: GOBP_REGULATION_OF_TRANSLATION_IN_RESPONSE_TO_STRESS
regulation of translation in response to stress
Exact source: GO:0043555
